Organism: Dictyostelium discoideum
Source: Gene Ontology annotations
Aspect: cellular component
Evidence codes: IBA biological aspect of ancestor; IDA direct assay; IEA electronic annotation

Genes annotated directly (7):
- DDB_G0271606 (hypothetical protein): part of, IEA
- DDB_G0271754 (hypothetical protein): part of, IDA PMID:20188556; IEA; IBA
- DDB_G0278945 (hypothetical protein): part of, IDA PMID:20188556; IBA
- gflC (PHD zinc finger-containing protein): part of, IEA; IBA
- rbbE (WD-40 repeat-containing protein): part of, IEA; IBA
- set1 (SET domain-containing protein): part of, IDA PMID:20188556; IBA
- wdr5 (WD40 repeat-containing protein): part of, IDA PMID:20188556; IBA

GO term: Set1C/COMPASS complex
A conserved protein complex that catalyzes methylation of histone H3. In Saccharomyces the complex contains Shg1p, Sdc1p, Swd1p, Swd2p, Swd3p, Spp1p, Bre2p, and the trithorax-related Set1p; in mammals it contains the catalytic subunit (SETD1A or SETD1B), WDR5, WDR82, RBBP5, ASH2L/ASH2, CXXC1/CFP1, HCFC1 and DPY30.
Identifier: GO:0048188
Synonyms: COMPASS complex; Set1/COMPASS complex; Set1C
Parent terms: is a histone methyltransferase complex
